# PMC6375548 F1

Organism: Homo sapiens
Source: Enrichr library PFOCR Pathways 2023
Set type: genes read from a pathway figure of a published paper
Resource: https://pfocr.wikipathways.org/

Genes (18):
- AKR1C1 (aldo-keto reductase family 1 member C1)
- AKR1C18
- AKR1C2 (aldo-keto reductase family 1 member C2)
- AKR1C21
- AKR1C3 (aldo-keto reductase family 1 member C3)
- AKR1C4 (aldo-keto reductase family 1 member C4)
- AKR1C6
- CYP11A1 (cytochrome P450 family 11 subfamily A member 1)
- CYP17A1 (cytochrome P450 family 17 subfamily A member 1)
- HSD17B2 (hydroxysteroid 17-beta dehydrogenase 2)
- HSD17B3 (hydroxysteroid 17-beta dehydrogenase 3)
- HSD17B6 (hydroxysteroid 17-beta dehydrogenase 6)
- HSD3B1 (hydroxy-delta-5-steroid dehydrogenase, 3 beta- and steroid delta-isomerase 1)
- HSD3B2 (hydroxy-delta-5-steroid dehydrogenase, 3 beta- and steroid delta-isomerase 2)
- HSD3B3
- HSD3B6
- SRD5A1 (steroid 5 alpha-reductase 1)
- SRD5A2 (steroid 5 alpha-reductase 2)

Study: PMC6375548
